# hsa-miR-934

Organism: Homo sapiens
Source: Harmonizome dataset TargetScan Predicted Nonconserved microRNA Targets
Set type: microRNA
Association: target gene-microRNA associations predicted using nonconserved miRNA seed sequences
Measurement: association by computational motif search

microRNA 934. microRNAs (miRNAs) are short (20-24 nt) non-coding RNAs that are involved in post-transcriptional regulation of gene expression in multicellular organisms by affecting both the stability and translation of mRNAs. miRNAs are transcribed by RNA polymerase II as part of capped and polyadenylated primary transcripts (pri-miRNAs) that can be either protein-coding or non-coding. The primary transcript is cleaved by the Drosha ribonuclease III enzyme to produce an approximately 70-nt stem-loop precursor miRNA (pre-miRNA), which is further cleaved by the cytoplasmic Dicer ribonuclease to generate the mature miRNA and antisense miRNA star (miRNA*) products. The mature miRNA is incorporated into a RNA-induced silencing complex (RISC), which recognizes target mRNAs through imperfect base pairing with the miRNA and most commonly results in translational inhibition or destabilization of the target mRNA. The RefSeq represents the predicted microRNA stem-loop. [provided by RefSeq, Sep 2009] (NCBI Entrez Gene Database, 100126324)

Genes (202):
CNTLN, GLRA3, HYAL4, APOL4, ZNF737, UFM1, PRR3, PAXBP1, ZDHHC11, LCMT2, BTNL8, F11R, AMELY, BCCIP, SFTPB, TRIM42, KPNA1, SCG3, DKK1, SART3, ABCA10, ADAM2, DCLK1, ZNF527, PDC,
PDS5A, COMMD3, CYP1B1, EIF5, SNX18, HOATZ, SLC16A1, ZNF660, MYOZ3, TCEAL7, BTC, ADCYAP1, ZNF268, BTN3A3, CYTIP, GPR82, SANBR, SLC17A8, XBP1, DPP9, TIAL1, SOCS4, DYM, MEFV, MYPN,
EHD3, DPY19L2, CYP4F3, NRP2, KAT2B, LEPR, DNAJB9, RAB39A, PRSS23, SPCS3, PDGFC, ZFP62, CNST, HLA-DPB1, ZNF114, SLC2A4RG, TFEC, STIL, BBS5, SOWAHA, BTN3A1, ATRN, ZNF655, ARFGEF2, GCM1,
STAR, CX3CR1, VCAN, IKZF4, FZD2, USP19, GTPBP4, DIPK2B, PPEF2, ZFP90, TXNRD3, RBM19, ALG10, HNRNPA2B1, ZNF257, RPL36A, ZNF326, IHO1, FZD6, MAGEA8, SLC39A10, RAB4A, SYNCRIP, DDIT3, CMPK1,
ZFP36, PSORS1C2, TRDMT1, KCNA1, CCDC122, ATPSCKMT, CD300E, CBX2, RMND5B, MSL3, THAP2, TCAIM, SLA2, PARVA, GOLGA6L9, CATSPERT, TMEM86A, N4BP2L1, TCF19, PLEKHG2, PUM2, ODF2, ARL2BP, LIF, GSR,
MXI1, NIPSNAP2, LILRB4, ELOVL2, NOL3, GBP1, PDE6H, COG8, CCNG1, IRF9, PEAK1, C1orf174, BTBD3, GOLGA6L10, NANOS1, PDF, ZNF215, SPARC, ZFP30, LPCAT2, CAPN14, NPL, OXR1, TIPRL, RESP18,
DR1, SLC23A1, FAM110C, CLCA4, N4BP2, DDX6, SYNPO2, ZPLD1, IRAK3, SPHKAP, ZNF197, SLC25A16, GON4L, TAF7L, RPS6KB1, CALHM2, KCND2, ESR1, CCDC62, OLIG2, NPR1, DAND5, FFAR3, PELO, ATAD2B,
DYRK3, DGKB, ZNF480, STAG3L4, RAB7A, EFNA4, CCSER1, BRMS1L, POLR1D, RAB27B, FAM217B, G0S2, METTL6, ZNF333, IMPG1, AGFG1, ZBTB14, MTNAP1, FAM234A, FAM161B, MAGT1, ORC2, NOC2L, EAF1, ESS2,
INPP5F, GNE

Link: http://www.targetscan.org/cgi-bin/targetscan/vert_70/targetscan.cgi?mirg=hsa-miR-934
